Compound: Ro-4396686
Species: Homo sapiens
Database: DSigDB
Evidence: Therapeutic Target Database

Inhibitor (12):
- MAPK1 (mitogen-activated protein kinase 1)
- FGFR3 (fibroblast growth factor receptor 3)
- FGFR4 (fibroblast growth factor receptor 4)
- FYN (FYN proto-oncogene, Src family tyrosine kinase)
- PDGFRB (platelet derived growth factor receptor beta)
- KDR (kinase insert domain receptor)
- FGFR2 (fibroblast growth factor receptor 2)
- PDGFRA (platelet derived growth factor receptor alpha)
- FGFR1 (fibroblast growth factor receptor 1)
- EGFR (epidermal growth factor receptor)
- PRKACA (protein kinase cAMP-activated catalytic subunit alpha)
- PRKAR2B (protein kinase cAMP-dependent type II regulatory subunit beta)
